# morphogenesis of a branching structure

Organism: Rattus norvegicus
Source: Gene Ontology annotations
Aspect: biological process
Evidence codes: IBA biological aspect of ancestor; IDA direct assay; IEA electronic annotation; ISO sequence orthology; ISS sequence or structural similarity

The process in which the anatomical structures of branches are generated and organized. A branch is a division or offshoot from a main stem. Examples in animals would include blood vessels, nerves, lymphatics and other endothelial or epithelial tubes.

Genes annotated directly (8):
- Col13a1 (collagen type XIII alpha 1 chain): involved in, ISO
- Foxf1 (forkhead box F1): involved in, IEA; ISO
- Notch4 (notch receptor 4): involved in, ISO
- Cripto (cripto, EGF-CFC family member): involved in, ISO
- Tcf21 (transcription factor 21): acts upstream of or within, ISO | involved in, ISS
- Ermn (ermin): acts upstream of or within, ISO | involved in, IBA
- Tgfb1 (transforming growth factor, beta 1): involved in, IDA PMID:15192047; IEA
- Fignl2 (fidgetin-like 2): involved in, ISS

Genes annotated directly: acts upstream of or within, ISO (4):
Ctnnd2 Setd2 Prdm1 Ihh

Further genes annotated to more specific terms (204):
Cited1, Mgp, Pspn, Pax8, Dchs1, Fgf10, Pxn, Sema3e, Nrarp, Med1, Sox2, Kdm5b, Srf, Pak1, Hoxa5, Wt1, Cxcl12, Fgf7, Ppp1ca, Hoxa13, Eng, Edn1, Pitx2, Npnt, Ilk,
Dicer1, Rbm15, Esrp2, Vegfa, Tbx3, Foxa2, Wnt6, Kdr, Rasip1, Prox1, Tgm2, B4galt1, Tfap2c, Pml, Pbx1, Hs3st3b1, Ddr1, Tek, Ahr, Cd44, Fgfr1, Casr, Greb1l, Ctsh, Btbd7,
Gna13, Kras, Esr1, Plxnd1, Nfatc1, Foxa1, Ctnnbip1, Gdnf, Sox9, Epha2, Bmp2, Ednra, Tnc, Spry1, Nkx3-1, Hhex, Spry2, Gdf7, Tmem67, Nfatc3, Phb2, Tgfbr2, Vdr, Rspo2, Tmem59l,
Fgf13, Plxna1, Flt1, Sfrp2, Lef1, Gbx2, Myc, Msx2, Fgf1, Nog, Spint1, Ccl11, Sox10, Bmp7, Gzf1, Sema5a, Wnt5a, Eya1, Slc12a2, Hs3st3a1, Hhip, Egf, Gcm1, Nfatc4, Dag1,
Ctnnb1, Mmp14, Timeless, Il10, Csmd1, Rspo3, Spint2, Fgf8, Etv4, Socs3, Clic4, Gli3, Pdgfb, Hoxd11, Pkhd1, Yap1, Tbx2, Fgfr2, Ar, Fat4, Six1, Btrc, Lrp5, Dchs2, Pax2,
Frs2, Tbx20, Bcl2, Tp63, Sall1, Src, Rere, Areg, Ptch1, Rdh10, Adamts16, Hoxb13, Acvr1, Pgf, Smad4, Sema3a, Adm, Dlg5, Igf1, Sfrp1, Wnt1, Ncoa3, Gli2, Mir16-2, Sema3c,
Grb2, Il6, Grhl2, Dll4, Tmed2, Slit2, Foxd1, Tmtc3, Hnf1b, Celsr1, Nrp1, Shh, Col4a1, Nkx2-1, Notch1, Fgf2, Ext1, Hmga2, Foxc2, Wnt4, Lama1, Wnt9b, Bmp4, St14, Gdf2,
Agt, Hoxd13, Hoxa11, Llgl2, Fem1b, Esrp1, Drd2, Tie1, Lhx1, Met, Dlg1, Mycn, Mks1, Dspp, Dlx2, Gpc3, Mir15b, Ctsz, Pgr, Lrp6, Stk4, Csf1, Pkd1, Sox8, Epha7,
Lama5, Vangl2, Cxcr4, Fzd5

Identifier: GO:0001763
Synonyms: branching morphogenesis
Parent terms: is a anatomical structure morphogenesis; is a multicellular organismal process
Child terms with annotated genes: branching morphogenesis of a nerve (6); morphogenesis of a branching epithelium (204)
